chloride transmembrane transporter activity
Canis lupus familiaris, Gene Ontology annotations

Enables the transfer of chloride ions from one side of a membrane to the other.

Identifier: GO:0015108
Synonyms: chloride ion transmembrane transporter activity
Parent terms: is a monoatomic anion transmembrane transporter activity
Child terms with annotated genes: chloride channel activity (61); chloride:monoatomic cation symporter activity (21); chloride:proton antiporter activity (2); chloride:bicarbonate antiporter activity (13); sulfate:chloride antiporter activity (1)
Aspect: molecular function
Evidence codes: IBA biological aspect of ancestor; IEA electronic annotation; ISS sequence or structural similarity

Genes annotated directly (3):
- CFTR (CF transmembrane conductance regulator): enables, IEA; ISS
- SLC26A10 (solute carrier family 26 member 10): enables, IBA
- SLC25A14 (solute carrier family 25 member 14): enables, IBA; IEA

Genes annotated directly: enables, IEA (15):
CLCN1, CLCNK, CLCN5, CLCN6, SLC25A27, SLC12A5, SLC26A4, SLC1A1, UCP2, SLC4A8, SLC26A1, CLCN7, CLCN2, CLCN4, CLCN3

Further genes annotated to more specific terms (78):
- GABRA3 (gamma-aminobutyric acid type A receptor subunit alpha3)
- GABRA5 (gamma-aminobutyric acid type A receptor subunit alpha5)
- ANO8 (anoctamin 8)
- CLIC3 (chloride intracellular channel 3)
- SLC6A4 (solute carrier family 6 member 4)
- BEST3 (bestrophin 3)
- GABRB2 (gamma-aminobutyric acid type A receptor subunit beta2)
- SLC6A6 (solute carrier family 6 member 6)
- SLC26A2 (solute carrier family 26 member 2)
- GABRB3 (gamma-aminobutyric acid type A receptor subunit beta3)
- ANO5 (anoctamin 5)
- CLCA4 (chloride channel accessory 4)
- SLC6A13 (solute carrier family 6 member 13)
- GABRB1 (gamma-aminobutyric acid type A receptor subunit beta1)
- ANO4 (anoctamin 4)
- SLC12A4 (solute carrier family 12 member 4)
- SLC4A2 (solute carrier family 4 member 2)
- LOC119870527 (chloride intracellular channel protein 1)
- SLC12A7 (solute carrier family 12 member 7)
- ANO3 (anoctamin 3)
- A0A8I3Q383
- SLC26A7 (solute carrier family 26 member 7)
- BEST4 (bestrophin 4)
- CLCC1 (chloride channel CLIC like 1)
- SLC12A9 (solute carrier family 12 member 9)
- GABRQ (gamma-aminobutyric acid type A receptor subunit theta)
- ANO6 (anoctamin 6)
- ANO1 (anoctamin 1)
- SLC4A3 (solute carrier family 4 member 3)
- BEST2 (bestrophin 2)
- CLIC2 (chloride intracellular channel 2)
- SLC1A4 (solute carrier family 1 member 4)
- SLC26A8 (solute carrier family 26 member 8)
- GLRA2 (glycine receptor alpha 2)
- CLCA1 (chloride channel accessory 1)
- TTYH3 (tweety family member 3)
- SLC6A3 (solute carrier family 6 member 3)
- CLNS1A (chloride nucleotide-sensitive channel 1A)
- A0A8I3PIM9
- GLRA3 (glycine receptor alpha 3)
- SLC6A1 (solute carrier family 6 member 1)
- CLCA2 (chloride channel accessory 2)
- SLC6A18 (solute carrier family 6 member 18)
- A0A8I3NY67
- SLC12A2 (solute carrier family 12 member 2)
- TTYH1 (tweety family member 1)
- SLC12A3 (solute carrier family 12 member 3)
- CLIC4 (chloride intracellular channel 4)
- CLIC6 (chloride intracellular channel 6)
- GABRP (gamma-aminobutyric acid type A receptor subunit pi)
- SLC6A12 (solute carrier family 6 member 12)
- SLC4A9 (solute carrier family 4 member 9)
- SLC12A8 (solute carrier family 12 member 8)
- TTYH2 (tweety family member 2)
- A0A8I3MPJ5
- GABRD (gamma-aminobutyric acid type A receptor subunit delta)
- SLC18A2 (solute carrier family 18 member A2)
- SLC6A8 (solute carrier family 6 member 8)
- GLRA4 (glycine receptor alpha 4)
- TMC4 (transmembrane channel like 4)
- CELSR3 (cadherin EGF LAG seven-pass G-type receptor 3)
- BEST1 (bestrophin 1)
- SLC18A1 (solute carrier family 18 member A1)
- SLC26A11 (solute carrier family 26 member 11)
- GABRE (gamma-aminobutyric acid type A receptor subunit epsilon)
- GABRA2 (gamma-aminobutyric acid type A receptor subunit alpha2)
- BSND (barttin CLCNK type accessory subunit beta)
- SLC12A6 (solute carrier family 12 member 6)
- GLRB (glycine receptor beta)
- SLC6A2 (solute carrier family 6 member 2)
- SLC26A5 (solute carrier family 26 member 5)
- ANO9 (anoctamin 9)
- SLC6A11 (solute carrier family 6 member 11)
- ANO7 (anoctamin 7)
- SLC26A9 (solute carrier family 26 member 9)
- ANO2 (anoctamin 2)
- SLC12A1 (solute carrier family 12 member 1)
- GLRA1 (glycine receptor alpha 1)
